GO term: glomerular basement membrane development
Species: Rattus norvegicus
Database: Gene Ontology annotations
Description: The process whose specific outcome is the progression of the glomerular basement membrane over time, from its formation to the mature structure. The glomerular basement membrane is the basal laminal portion of the glomerulus which performs the actual filtration.
Identifier: GO:0032836
Parent terms: is a extracellular matrix organization; is a anatomical structure development; part of glomerulus development
Child terms with annotated genes: metanephric glomerular basement membrane development (1)
Aspect: biological process
Evidence codes: IEA electronic annotation; ISO sequence orthology; ISS sequence or structural similarity

Genes annotated directly (7):
- Col4a3 (collagen type IV alpha 3 chain): involved in, ISO
- Col4a4 (collagen type IV alpha 4 chain): acts upstream of or within, ISO | involved in, IEA; ISO
- Mpv17 (mitochondrial inner membrane protein MPV17): involved in, ISO
- Myo1e (myosin IE): involved in, ISS; ISO
- Sulf1 (sulfatase 1): involved in, ISO
- Sulf2 (sulfatase 2): involved in, IEA; ISO
- Wt1 (WT1 transcription factor): involved in, ISS; ISO

Genes annotated directly: acts upstream of or within, ISO (4):
- Ext1 (exostosin glycosyltransferase 1)
- Hs3st3a1 (heparan sulfate-glucosamine 3-sulfotransferase 3A1)
- Hs3st3b1 (heparan sulfate-glucosamine 3-sulfotransferase 3B1)
- Nid1 (nidogen 1)

Further genes annotated to more specific terms (1):
- Lamb2 (laminin subunit beta 2)
